Organism: Sus scrofa
Source: Gene Ontology annotations
Aspect: biological process
Evidence codes: IBA biological aspect of ancestor; IEA electronic annotation

Genes annotated directly (3):
- A0A8W4FHF6: involved in, IEA
- CFAP69 (cilia and flagella associated protein 69): involved in, IBA; IEA
- SHANK1 (SH3 and multiple ankyrin repeat domains 1): involved in, IEA

GO term: olfactory behavior
The behavior of an organism in response to an odor.
Identifier: GO:0042048
Synonyms: behavioral response to scent; behavioral response to smell; behavioural response to odour; behavioural response to scent; behavioural response to smell; olfactory behaviour
Parent terms: is a chemosensory behavior
Child terms with annotated genes: olfactory learning (1)
